olfactory bulb
Rattus norvegicus, TISSUES (Jensen lab), knowledge channel; confidence from 1 to 5

A bulbous anterior projection of the olfactory lobe that is the place of termination of the olfactory nerves and is especially well developed in lower vertebrates (as fishes).

Identifier: BTO:0000961
Parent terms: part of limbic system; part of olfactory lobe
Aspect: BrendaTissueOBO

Genes annotated directly (1):
- Pde4b (phosphodiesterase 4B): confidence 4, UniProtKB-RC
